Kinase: PTK2 (protein tyrosine kinase 2)
Organism: Homo sapiens
Source: KEA3, prePPI library
Content: binding partners predicted by PrePPI

Interacting proteins (1636):
AAK1, ABI1, ABI2, ABI3, ABL1, ABL2, ACACA, ACTN1, ACTN2, ACTN4, ACTR2, ACVR1, ACVR1B, ACVR1C, ACVR2A, ACVR2B, ACVRL1, ADAM10, ADAM9, ADAMDEC1, ADAMTS1, ADAMTS13, ADAMTS2, ADGRB1, ADGRG1,
ADNP, ADORA1, ADRA1B, ADRA2A, ADRA2C, ADRB1, ADRB2, AFAP1L1, AFAP1L2, AFDN, AGGF1, AGRN, AHI1, AHR, AK7, AKT1, AKT2, AKT3, AKTIP, ALB, ALK, ALS2, AMHR2, AMOT, AMPH,
ANAPC2, ANGPT2, ANGPT4, ANGPTL1, ANGPTL3, ANGPTL4, ANKK1, ANKRD9, ANLN, ANTXR1, ANXA2, ANXA2P2, APBA1, APBB1, APBB2, APC, APLP1, APLP2, APOA1, APOE, APP, APPL1, ARAF, ARAP1, ARAP3,
ARCN1, ARF1, ARFGAP1, ARFIP1, ARFIP2, ARHGAP17, ARHGAP26, ARHGAP29, ARHGAP32, ARHGAP33, ARHGAP35, ARHGAP4, ARHGAP5, ARHGAP6, ARHGDIA, ARHGEF1, ARHGEF11, ARHGEF12, ARHGEF18, ARHGEF2, ARHGEF37, ARHGEF38, ARHGEF4, ARHGEF7, ARID2,
ARL6, ARMC2, ARPC1B, ARRB2, ARX, ASAP1, ASAP2, ASAP3, ASCL2, ASPH, ATF5, ATF7IP, ATG12, ATL3, ATM, ATP7A, ATP8B1, ATXN1, ATXN3, AURKA, AXL, BAG3, BAG5, BAIAP2, BAIAP2L1,
BAIAP2L2, BAIAP3, BAMBI, BAP1, BARHL1, BARHL2, BAZ1B, BAZ2A, BBS10, BBS2, BBS4, BBS7, BCAR1, BCL11B, BCL2, BCL2L11, BCL3, BCL6, BCOR, BCR, BDNF, BIN1, BIN3, BIRC5, BIRC6,
BLK, BLTP3A, BLTP3B, BLZF1, BMP10, BMP2K, BMP4, BMP7, BMPR1A, BMPR1B, BMPR2, BMX, BPTF, BRAF, BRCA1, BRCA2, BRD8, BRSK2, BTBD16, BTK, BUB1, BUB1B, BUB3, CABIN1, CACNA1A,
CACNA1H, CACNA1S, CACNB2, CACNB4, CAD, CADM1, CALB1, CALR, CAMK1, CAMK1D, CAMK2B, CAMK2D, CAMK2G, CAMK4, CAMKK1, CAMKK2, CAND1, CAPN1, CAPN7, CAPRIN2, CAPZA2, CASK, CASP8, CATSPER2, CAV1,
CBL, CBLB, CBLC, CBY1, CCDC87, CCDC88A, CCKAR, CCL11, CCL2, CCL22, CCL24, CCL25, CCL26, CCM2, CCNA1, CCNB1, CCND1, CCND2, CCNF, CCNG1, CCNT1, CCR4, CCR5, CCRL2, CD2AP,
CD2BP2, CD3E, CD47, CD74, CD79B, CD8A, CD8B, CD9, CDC20, CDC23, CDC42BPA, CDC42BPB, CDC42BPG, CDC7, CDH1, CDH13, CDH2, CDH4, CDK1, CDK10, CDK11A, CDK11B, CDK12, CDK13, CDK16,
CDK17, CDK2, CDK3, CDK4, CDK5, CDK5R1, CDK6, CDK7, CDK8, CDK9, CDKL1, CDKL3, CDKL5, CDKN2A, CDKN2C, CDKN2D, CDX4, CEACAM1, CELF1, CENPA, CEP120, CEP20, CEP250, CEP43, CERT1,
CGA, CHD1, CHEK1, CHEK2, CHRM5, CHRNA1, CHRNA3, CHRNA7, CHRNB2, CHRNB4, CHUK, CIB1, CILK1, CISH, CIT, CITED1, CITED2, CKLF, CLASP1, CLIC4, CLINT1, CLK1, CLK3, CLK4, CLNK,
CLNS1A, CLTC, CNKSR1, CNR1, CNTD1, CNTF, CNTN2, COG3, COG7, COL14A1, COL1A1, COL3A1, COL5A2, COL6A2, COL8A2, COPA, COPB1, COPB2, COQ7, CPAP, CREB3, CREBBP, CRIPTO, CRK, CRKL,
CSE1L, CSF1R, CSGALNACT1, CSK, CSNK1A1, CSNK1A1L, CSNK1D, CSNK1E, CSNK1G2, CSNK1G3, CSNK2A1, CSNK2A2, CSNK2A3, CSNK2B, CSPG4, CST3, CTF1, CTNNA1, CTNNA2, CTNNB1, CTTN, CUL1, CUL3, CUL4B, CUL7,
CUL9, CXADR, CXCL12, CXCL8, CXCR4, CYLD, CYRIB, DAB1, DAB2, DAG1, DAPK1, DAPK2, DAPP1, DBN1, DBNL, DCC, DCDC2, DCLK1, DCLK2, DCX, DDR1, DDR2, DDX39A, DDX3X, DEF6,
DEPDC5, DGKD, DGKH, DGKZ, DIAPH1, DIAPH3, DIPK1A, DIPK1B, DIPK2A, DISC1, DLC1, DLG1, DLG4, DLG5, DLGAP3, DLL3, DLL4, DLX1, DLX2, DMAP1, DMD, DMPK, DNAAF2, DNAJA3, DNAJB2,
DNER, DNHD1, DNM1, DNM1L, DNM2, DNM3, DNMBP, DNMT1, DOCK1, DOCK3, DOCK7, DOCK8, DOK4, DRD1, DRD2, DRD3, DSCAM, DST, DTNA, DTNB, DTX1, DVL1, DVL1P1, DVL2, DYNC1H1,
DYNC2LI1, DYNLT1, DYRK1A, DYRK1B, DYRK2, DYRK3, ECM2, ECPAS, ECSIT, EEF1G, EEF2, EFHD1, EFNA1, EFS, EGFL7, EGFLAM, EGFR, EIF2AK1, EIF2AK2, EIF2AK3, EIF2S1, ELAVL1, ELF3, EMC2, EMILIN1,
EMX2, ENG, ENOX2, EP300, EPB41, EPB41L1, EPB41L2, EPB41L3, EPB41L4B, EPB41L5, EPHA1, EPHA10, EPHA2, EPHA3, EPHA4, EPHA5, EPHA6, EPHA7, EPHA8, EPHB1, EPHB2, EPHB3, EPHB4, EPHB6, EPO,
EPS15, EPS8, EPS8L1, EPS8L2, EPS8L3, ERBB2, ERBB3, ERBB4, ERBIN, ERC1, ERCC4, ERN1, ERN2, ESR1, ESR2, EZR, F13A1, F2, F2R, FAF1, FARP1, FARP2, FBP1, FCHSD2, FER,
FERMT1, FERMT2, FES, FGA, FGB, FGD1, FGD2, FGD4, FGD5, FGD6, FGF10, FGF2, FGF9, FGFR1, FGFR2, FGFR3, FGFR4, FGG, FGR, FHAD1, FHIP1A, FKBP1A, FKBP4, FLNA, FLT1,
FLT3, FLT4, FLVCR1, FMNL1, FN1, FNTA, FOXC1, FOXF1, FOXG1, FRK, FRMD1, FRMD3, FRMD4A, FRMD4B, FRMD5, FRMD6, FRMD7, FRMD8, FRMPD1, FRMPD3, FRMPD4, FRS2, FSAF1, FUBP3, FUT8,
FXN, FYB2, FYN, GAB1, GABARAP, GABRD, GABRG3, GABRR1, GAK, GAPDH, GAS7, GATA4, GBF1, GBX2, GCHFR, GCN1, GDF9, GEMIN6, GFRA3, GHSR, GIPC1, GIT1, GIT2, GJA10, GJC1,
GLI2, GLI3, GLMN, GLRA1, GLRA2, GLRA3, GMCL1, GNA12, GNA13, GNAI3, GNAQ, GNB1, GNB4, GNG2, GNPAT, GOLGA4, GPR176, GPR61, GRAP, GRAP2, GRB10, GRB14, GRB2, GRB7, GRIK2,
GRIN3B, GRK1, GRK2, GRK3, GRK4, GRK5, GRK6, GRM2, GRM4, GRM5, GRM7, GRSF1, GSK3A, GSK3B, GSN, GTF3C3, GUCY2D, GZMB, H2AC11, H2AC14, H2AC25, H2AX, H2AZ2, H2BC1, H2BC11,
H2BC21, H2BC26, H2BC3, H2BW2, HCK, HCLS1, HDAC1, HDAC2, HDAC5, HDAC6, HEATR1, HECTD1, HES1, HEY2, HGS, HHEX, HIP1, HIPK1, HIPK2, HIPK3, HLX, HMGB1, HMGB2, HNRNPA2B1, HNRNPC,
HNRNPCL1, HOMER1, HOOK3, HOXA1, HOXA13, HOXA2, HOXB1, HOXC10, HOXD3, HP1BP3, HRAS, HRH1, HSD17B12, HSF1, HSP90AA1, HSP90AB1, HSPA4, HSPA5, HSPA8, HTR1E, HTR1F, HTR3A, ID4, IGF1R, IGHM,
IKBKB, IL10, IL11, IL12A, IL1RAPL1, IL2, IL6ST, IL7, ILK, INF2, ING4, ING5, INPP5D, INPP5J, INPPL1, INSR, INSRR, INTS4, IQGAP1, IRAK1, IRAK2, IRAK3, IRAK4, IRS1, IRS2,
ITCH, ITGA1, ITGA10, ITGA11, ITGA2, ITGA2B, ITGA3, ITGA4, ITGA5, ITGA6, ITGA7, ITGA8, ITGA9, ITGAD, ITGAE, ITGAL, ITGAM, ITGAV, ITGAX, ITGB1, ITGB1BP1, ITGB2, ITGB3, ITGB4, ITGB5,
ITGB6, ITGB7, ITGB8, ITGBL1, ITK, ITM2C, ITSN1, JAK1, JAK2, JAK3, JUN, JUNB, KALRN, KANK1, KAT2A, KATNB1, KAZALD1, KCNMA1, KCTD13, KDM1A, KDM6B, KDR, KICS2, KIF12, KIF3C,
KIFAP3, KISS1R, KIT, KLC2, KLK8, KPNA2, KRAS, KRIT1, KSR1, KSR2, LAMA5, LAMB2, LAMC1, LATS1, LATS2, LCK, LCP2, LDLRAP1, LEP, LGALS1, LGALS3, LHX1, LHX4, LHX5, LHX6,
LHX8, LIF, LIG4, LIMA1, LIMK1, LIMK2, LIN7B, LIN7C, LINGO1, LMTK1, LMTK2, LMTK3, LMX1B, LPAR3, LPXN, LRMDA, LRP6, LRP8, LRPAP1, LRPPRC, LRRC14, LRRCC1, LRRK1, LRRK2, LTK,
LTN1, LY6E, LYN, MACF1, MAEL, MAFF, MAG, MAP1B, MAP2K1, MAP2K2, MAP2K4, MAP2K5, MAP2K7, MAP3K1, MAP3K10, MAP3K11, MAP3K12, MAP3K13, MAP3K2, MAP3K20, MAP3K21, MAP3K3, MAP3K4, MAP3K5, MAP3K6,
MAP3K7, MAP3K8, MAP3K9, MAP4K2, MAP4K3, MAP4K4, MAP4K5, MAPK1, MAPK10, MAPK14, MAPK15, MAPK3, MAPK4, MAPK6, MAPK7, MAPK8, MAPK8IP2, MAPK8IP3, MAPK9, MAPKAPK2, MAPKAPK3, MAPKAPK5, MAPRE1, MARK1, MARK2,
MARK3, MARK4, MAST1, MAST2, MAST3, MAST4, MATK, MATN1, MBP, MCF2L, MDGA2, MDM2, MED23, MED6, MELK, MEN1, MERTK, MESP1, MET, MFN2, MIA, MIA2, MIA3, MIB1, MICAL1,
MID1, MINK1, MKNK1, MKNK2, MLH1, MLPH, MMP14, MMS19, MOB1B, MOS, MPP1, MPZL1, MPZL3, MRE11, MROH1, MRPL13, MRPL19, MRPL21, MSN, MSS51, MST1R, MTG2, MTMR3, MTMR9, MTOR,
MTPN, MTSS1, MTSS2, MUL1, MUSK, MYBBP1A, MYC, MYCBP2, MYH9, MYLIP, MYLK2, MYO1E, MYO3A, MYO6, MYO7A, N4BP2, NACAD, NASP, NBAS, NBEAL2, NBN, NCAN, NCAPG2, NCF2, NCK1,
NCK2, NCKIPSD, NCOR1, NCS1, NCSTN, NDEL1, NDNF, NDUFS4, NEBL, NECTIN1, NEDD4, NEDD4L, NEDD8, NEDD9, NEK1, NEK10, NEK11, NEK2, NEK3, NEK4, NEK6, NEK7, NEO1, NET1, NEXN,
NF1, NF2, NFKB2, NGFR, NID1, NIN, NKTR, NKX2-1, NKX2-2, NKX2-5, NKX6-1, NLGN1, NLGN2, NLK, NLRP12, NOG, NOL8, NOS1, NOTCH1, NOTCH2, NOTCH3, NPHP1, NPHP3, NPM1, NPR1,
NPTN, NPY1R, NPY5R, NR2F2, NR4A2, NRAS, NRBP1, NRBP2, NRCAM, NRG1, NRL, NRM, NRP1, NRXN3, NTN1, NTRK1, NTRK2, NTRK3, NUDC, NUMB, NUMBL, NUP205, OMG, OPHN1, OR10G6,
OR2A14, OR4K17, OR51G1, OR51H1, OR6J1, OR6Y1, OTP, OTUD6B, OXSR1, OXT, OXTR, P4HA1, PACSIN1, PACSIN2, PACSIN3, PAFAH1B1, PAK1, PAK2, PAK3, PAK4, PAK5, PAK6, PALS1, PALS2, PAN2,
PARD3, PARD6B, PARP1, PAX7, PBK, PBX1, PCDHB10, PCDHB11, PCDHB13, PCDHB14, PCDHB16, PCDHB2, PCDHB3, PCDHB4, PCDHB5, PCDHB6, PCDHB9, PCM1, PDCD10, PDCD6IP, PDE7B, PDGFB, PDGFRA, PDGFRB, PDIK1L,
PDLIM5, PDPK1, PDPK2P, PDZD8, PEX13, PEX2, PEX5, PF4, PHKG1, PHKG2, PI4KA, PIAS1, PICALM, PICK1, PIK3CA, PIK3CB, PIK3R1, PIK3R2, PIK3R3, PIK3R4, PILRB, PIM1, PINK1, PKD1, PKDCC,
PKM, PKMYT1, PKN1, PKN2, PKNOX1, PLA2G10, PLA2G12A, PLA2G1B, PLA2G2A, PLAG1, PLCB2, PLCG1, PLD1, PLEK, PLEKHA1, PLEKHF2, PLEKHG4, PLEKHH1, PLEKHH2, PLK1, PLK3, PLK4, PLP1, PLPPR4, PLS3,
PLXNA2, PLXNA3, PLXNB1, PLXNB2, POMK, POU3F4, POU4F1, POU4F3, PPP1CA, PPP1CB, PPP1R2, PPP1R2B, PPP1R42, PPP2CA, PPP2R1A, PPP2R5C, PRAM1, PRC1, PRKAA1, PRKAA2, PRKACA, PRKACB, PRKACG, PRKAR2B, PRKCA,
PRKCD, PRKCE, PRKCH, PRKCI, PRKCQ, PRKCZ, PRKD1, PRKD3, PRKDC, PRKG1, PRKX, PROX1, PRP4K, PRSS3, PRSS3P2, PSEN1, PSKH1, PSMB5, PSME1, PSME2, PSME3, PSMG1, PTAFR, PTEN, PTK2,
PTK2B, PTK6, PTK7, PTP4A1, PTPN1, PTPN11, PTPN12, PTPN13, PTPN14, PTPN2, PTPN21, PTPN23, PTPN3, PTPN4, PTPN6, PTPN9, PTPRA, PTPRE, PTPRF, PTPRG, PTPRH, PTPRJ, PTPRK, PTPRM, PTPRQ,
PTRH2, PXDN, PXK, PXN, PYCARD, PYGO2, QKI, RAB11A, RAB11FIP3, RAB14, RAB23, RAB27A, RAB39B, RAB3A, RAB4A, RAB5A, RAB8A, RAC1, RAD23B, RAD50, RAF1, RAG2, RALA, RALB, RALGAPA1,
RANBP9, RAPGEF5, RAPH1, RASA1, RASGRF1, RASGRF2, RB1, RB1CC1, RBBP7, RBL1, RBP4, RBSN, RCAN1, RCC1, RDX, RECK, RELN, REST, RET, RGMB, RHOA, RHOB, RHOQ, RHOT1, RHOT2,
RHOU, RINL, RIOK1, RIOK3, RIPK1, RIPK2, RNF10, RNF123, RNF19A, RNF4, RNF41, RNF6, ROBO1, ROBO2, ROCK1, ROCK2, ROR1, ROR2, RORA, ROS1, RPAP2, RPS6KA3, RPS6KA6, RPS6KB1, RPS6KC1,
RRAD, RSF1, RSPRY1, RTN4, RTN4R, RUFY3, RXRA, RYK, S100A2, S100P, SACS, SAE1, SASS6, SATB2, SBF2, SBK1, SCIN, SCYL1, SCYL2, SCYL3, SEH1L, SELE, SEMA3A, SEMA3F, SEMA4F,
SEMA5A, SEMA6C, SERAC1, SERPINH1, SESTD1, SET, SF3A1, SF3A3, SFN, SGPL1, SH2B2, SH2D1A, SH2D1B, SH2D2A, SH2D5, SH3D19, SH3GL1, SH3GL2, SH3GL3, SH3GLB2, SH3KBP1, SH3PXD2A, SH3PXD2B, SH3RF1, SHB,
SHC1, SHC3, SHE, SHH, SHROOM1, SHROOM2, SIK1, SIK2, SIK3, SIN3A, SIPA1, SIPA1L1, SIPA1L3, SIRT1, SIX1, SKA2, SKAP2, SKI, SKIL, SLIT1, SLIT2, SLK, SMAD1, SMAD2, SMAD3,
SMAD4, SMAD7, SMARCA1, SMARCA4, SMARCA5, SMARCE1, SMC1A, SMC3, SMG1, SMG5, SMO, SMPD1, SMURF1, SNAP23, SNAP25, SNCA, SNRNP200, SNRPD3, SNTA1, SNX17, SNX19, SNX6, SOCS1, SOCS2, SOCS3,
SOCS4, SOCS5, SOCS6, SOCS7, SOD1, SORBS1, SORBS3, SOS1, SOX1, SOX10, SOX11, SOX15, SOX17, SOX18, SOX2, SOX5, SOX6, SOX7, SOX8, SOX9, SP100, SPAG9, SPAST, SPATA13, SPC25,
SPINK5, SPINT1, SPOCK2, SPP1, SPRY2, SPTA1, SPTAN1, SPTB, SPTBN1, SPTBN2, SPTBN4, SPTBN5, SRC, SRCIN1, SRMS, SRP54, SRPK1, SRPK2, SRPX2, SRRT, SRSF1, SRSF10, SS18, STAB2, STAC2,
STAC3, STAM, STAM2, STAP1, STAP2, STAT1, STAT3, STAT5B, STIM1, STIP1, STK16, STK17B, STK24, STK25, STK3, STK32B, STK32C, STK35, STK36, STK38, STK38L, STK39, STK4, STKLD1, STMN2,
STMN3, STRADB, STUB1, STX10, STX19, STX1A, STX1B, STX2, STX3, STX4, STX5, STX6, STXBP4, STYK1, SUFU, SUMO1, SUMO2, SUN2, SYK, SYMPK, SYNE1, SYNE2, SYNJ1, SYNJ2, TACC2,
TACC3, TACR1, TAF1, TAOK2, TAOK3, TARS1, TAS2R1, TBC1D8, TBCA, TBCE, TBCK, TBK1, TBX5, TBXT, TCAP, TCL1A, TEC, TEK, TERF1, TERF2, TERF2IP, TESK2, TEX14, TFAM, TGFB1I1,
TGFBR1, TGFBR2, TGFBR3, TGIF2, THBS1, THY1, TIAM1, TIE1, TIPARP, TJP1, TJP2, TLK1, TLK2, TLN1, TLN2, TLX2, TMCC2, TMPRSS6, TNC, TNFAIP1, TNFRSF11B, TNFRSF1A, TNIK, TNK1, TNK2,
TNKS, TNKS2, TNNI3, TNPO1, TNR, TNS3, TNXB, TOMM34, TONSL, TOP2B, TP53, TP73, TPM1, TPM3, TPR, TRAF6, TRAPPC9, TRIB1, TRIB2, TRIB3, TRIM15, TRIM17, TRIM24, TRIM25, TRIM28,
TRIM72, TRIO, TRIOBP, TRIP10, TRIP6, TRMT6, TRPM7, TSC1, TSC2, TSG101, TSSK6, TTBK2, TTC1, TTC14, TTC7A, TTK, TTL, TTN, TUBGCP2, TXK, TYK2, U2SURP, UBC, UBE2B, UBE2C,
UBE2D3, UBE2E3, UBE2H, UBE2I, UBE2K, UBE2N, UBE2Q2, UBE2S, UBFD1, UBR1, UBR2, UBR4, UBR5, UBTD1, UBXN2A, UHMK1, ULK1, ULK2, ULK3, UNCX, UQCRFS1, USP14, USP25, USP33, USP34,
USP39, USP46, USP7, USP9X, UTP20, UXT, VARS1, VAV1, VAV2, VAV3, VAX1, VCAM1, VCL, VEGFA, VEGFC, VHL, VMO1, VPS16, VRK1, VRK2, VRK3, VWA1, WARS2, WAS, WASF1,
WASL, WEE1, WEE2, WIPI1, WNK1, WNK2, WNK3, WT1, WWC1, WWP1, XPO1, XRCC5, XRCC6, XYLT1, YBX3, YES1, YWHAB, YWHAE, YWHAG, YWHAH, YWHAQ, YWHAZ, ZAP70, ZFHX3, ZFP36L1,
ZFP92, ZFPM2, ZFYVE9, ZMIZ1, ZMYND8, ZNF24, ZNF251, ZNF331, ZNF721, ZNF777, ZW10
